Hsp70 protein binding
Schizosaccharomyces pombe, Gene Ontology annotations

Binding to a Hsp70 protein, heat shock proteins around 70kDa in size.

Identifier: GO:0030544
Parent terms: is a heat shock protein binding; is a protein-folding chaperone binding
Aspect: molecular function
Evidence codes: IBA biological aspect of ancestor; IEA electronic annotation; IPI physical interaction; ISM sequence model

Genes annotated directly (8):
- mas5 (DNAJ domain-containing protein Mas5): enables, IEA
- zuo1 (zuotin): enables, IEA; IBA
- sec67 (translocation subcomplex subunit Sec72): enables, IBA
- SPOM_SPBC17A3.05C (J domain-containing protein): enables, IBA
- scj1 (DNAJ domain-containing protein Scj1): enables, IEA
- rsp1 (random septum position protein, DNAJ domain protein Rsp1): enables, IPI with pss1 PMID:15068790
- cns1 (HSP chaperone complex subunit Cns1): enables, IBA
- xdj1 (DNAJ protein Xdj1): enables, IEA

Genes annotated directly: enables, ISM (11):
- SPOM_SPAC1071.09C (putative DNAJC9 family protein)
- SPOM_SPBC3E7.11C (DNAJ domain-containing protein type Caj1/Djp1)
- erj5 (DNAJ domain-containing protein Erj5)
- SPOM_SPAC4G9.19 (DNAJB family protein)
- jac1 (DNAJ domain-containing protein Jac1)
- psi1 (DNAJ domain-containing protein Psi1)
- dph4 (diphthamide biosynthesis protein Dph4)
- ucp7 (UBA/TPR/DNAJ domain protein Ucp7)
- SPOM_SPAC4H3.01 (DNAJ domain-containing protein type Caj1/Djp1)
- SPOM_SPCC63.13 (DNAJ (Hsp40) chaperone family protein)
- sec63 (translocation subcomplex subunit Sec63)
